Organism: Danio rerio
Source: Gene Ontology annotations
Aspect: cellular component
Evidence codes: IEA electronic annotation

Genes annotated directly (2):
- sntg1: part of, IEA
- sntg2: part of, IEA

GO term: syntrophin complex
A protein complex that includes alpha-, beta1-, beta2-syntrophins and syntrophin-like proteins; the syntrophin complex binds to the second half of the carboxy-terminal domain of dystrophin; also associates with neuronal nitric oxide synthase.
Identifier: GO:0016013
Parent terms: is a plasma membrane protein complex; part of dystrophin-associated glycoprotein complex
